spondylometaphyseal dysplasia Kozlowski type
Xenopus tropicalis, Alliance of Genome Resources disease annotations

A spondylometaphyseal dysplasia characterized by vetebral platyspondyly and overfaced pedicles, scoliosis, and mild metaphyseal abnormalities in the pelvis that has material basis in heterozygous mutation in the TRPV4 gene on chromosome 12q24.11.

Identifier: DOID:0111554
Synonyms: dysmorphism arthrogryposis skeletal maturation advanced; Jequier-Kozlowski syndrome; skeletal dysplasia Jequier-Kozlowski type; SMDK; SMD, Kozlowski Type
Parent terms: is a autosomal dominant disease; is a spondylometaphyseal dysplasia
Evidence codes: IEA electronic annotation

Associated genes (5):
- trpv4 (transient receptor potential cation channel, subfamily V, member 4): implicated via orthology, IEA based on TRPV4 (Hsa)
- LOC100494817 (transient receptor potential cation channel subfamily V member 4): implicated via orthology, IEA based on TRPV4 (Hsa)
- trpv4l.2 (transient receptor potential cation channel, subfamily V, member 4 like, gene 2): implicated via orthology, IEA based on TRPV4 (Hsa)
- trpv4l.3 (transient receptor potential cation channel, subfamily V, member 4 like, gene 3): implicated via orthology, IEA based on TRPV4 (Hsa)
- trpv4l (transient receptor potential cation channel, subfamily V, member 4 like, gene 1): implicated via orthology, IEA based on TRPV4 (Hsa)
